Pathway: 2-hydroxyglutaric aciduria pathway
Species: Rattus norvegicus
Database: Rat Genome Database Pathway Ontology annotations
Description: An autosomal recessive neurometabolic disorder with several phenotypes and due to mutations in the L2HGDH gene (the L-type), D2HGDH and IDH2 genes (the D-type). A combined L- and D-type has also been observed and has been attributed to mutations in the SLC25A1 gene.
Identifier: PW:0002205
Synonyms: 2-hydroxyglutaricaciduria disease pathway; 2-hydroxyglutaricaciduria pathway
Parent terms: is a inborn error of brain metabolic pathway
Evidence codes: ISO sequence orthology

Genes annotated directly: ISO from SMPDB (23):
Abat Aldh4a1 Aldh5a1 Cad Cps1 Ears2 Gad1 Gclc Gclm Gfpt1 Gls2 Glud1 Glul Gmps Gnpnat1 Got2 Gpt Gsr Gss Nadsyn1 Nagk Ppat Qars1
